C18orf56
Homo sapiens, miEAA, NPInter mature

microRNAs (9):
hsa-miR-3150a-3p hsa-miR-452-3p hsa-miR-483-3p hsa-miR-486-3p hsa-miR-492 hsa-miR-572 hsa-miR-619-3p hsa-miR-631 hsa-miR-875-3p
